Organism: Homo sapiens
Source: Enrichr library GO Biological Process 2026
Set type: genes annotated to a Gene Ontology biological process
Resource: http://www.geneontology.org/

Genes (18):
- LARGE1 (LARGE xylosyl- and glucuronyltransferase 1)
- GRIA4 (glutamate ionotropic receptor AMPA type subunit 4)
- ALOX12 (arachidonate 12-lipoxygenase, 12S type)
- APOH (apolipoprotein H)
- LYPD3 (LY6/PLAUR domain containing 3)
- BMP7 (bone morphogenetic protein 7)
- LAMA1 (laminin subunit alpha 1)
- MAP2K5 (mitogen-activated protein kinase kinase 5)
- DAG1 (dystroglycan 1)
- LRP6 (LDL receptor related protein 6)
- BAG3 (BAG cochaperone 3)
- IGF1 (insulin like growth factor 1)
- DIPK2A (divergent protein kinase domain 2A)
- ZC3H12A (zinc finger CCCH-type containing 12A)
- ESR1 (estrogen receptor 1)
- MAPK7 (mitogen-activated protein kinase 7)
- NACA (nascent polypeptide associated complex subunit alpha)
- STUB1 (STIP1 homology and U-box containing protein 1)

Gene set: Negative Regulation of Muscle Cell Apoptotic Process (GO:0010656)
